microRNA set: TPST1
Species: Homo sapiens
Database: miEAA, NPInter mature

microRNAs (31):
hsa-miR-1323, hsa-miR-138-2-3p, hsa-miR-656-3p, hsa-miR-633, hsa-miR-889-3p, hsa-miR-655-3p, hsa-miR-506-3p, hsa-miR-126-3p, hsa-miR-302a-3p, hsa-miR-187-3p, hsa-miR-28-3p, hsa-miR-323a-3p, hsa-miR-489-3p, hsa-miR-1197, hsa-miR-323b-3p, hsa-miR-1283, hsa-miR-130a-3p, hsa-miR-195-3p, hsa-miR-4269, hsa-miR-3145-3p, hsa-miR-944, hsa-miR-16-2-3p, hsa-miR-549a-3p, hsa-miR-499a-3p, hsa-miR-589-3p,
hsa-miR-23a-3p, hsa-miR-548o-3p, hsa-miR-23b-3p, hsa-miR-124-3p, hsa-miR-590-3p, hsa-miR-708-3p
